LINC02831
Homo sapiens, Enrichr library lncHUB lncRNA Co-Expression

Set type: genes whose expression correlates most with the named gene across public RNA-seq samples
Resource: https://amp.pharm.mssm.edu/lnchub/

Genes (100):
SPATA12, PKHD1L1, TAS2R19, DNAH14, PURB, ANKRD61, ZNF41, TEX50, TAF1D, TULP4, OR8G1, USP45, SFT2D2, ETDC, TBL1XR1, ZNF678, OTUD3, OR10D3, OR2B2, TYW5, PPP1CB, ZNF724, ZNF124, GDAP2, DSPP,
FZD3, KDM7A, OR52E6, PAPOLA, TAS2R30, RBM12B, TAS2R13, ZMYM2, OR52E5, MUC16, PLEKHA8, OR8B4, LCORL, RDH10, PP2D1, TAS2R39, MAK, TRDMT1, C5orf34, AKAP19, POU5F2, ZNF674, MARCHF6, ZNF292, CLOCK,
WDR74, BOLL, ADAM32, ITGB8, UBN2, ZNF709, PPP4R2, ZNF81, ZNF451, TAS2R50, TMEM65, MEIS1, PIAS2, TAS2R4, RLIM, OR8B12, TXNDC8, FSIP2, CFAP47, CIBAR1, PUS7L, SPRY3, WFDC8, OR52E8, SPDYE1,
GJA9, GCNT7, PBOV1, OR13H1, RESF1, OR8D2, CHORDC1, MBD5, INTS6, GPR137C, ZNF878, AVPR1B, EPPIN, IRAK1BP1, DGKH, OR8B8, CD200R1L, CD160, PLEKHA3, OR1N2, NFAT5, GLRA1, GPR18, EXD1, ZNF257
